Juvenile Scleroderma
Homo sapiens, Enrichr library Rare Diseases AutoRIF Gene Lists

Set type: genes associated with a disease
Resource: https://amp.pharm.mssm.edu/geneshot/

Genes (11):
ACR, C2, CD34, GLS, HLA-DQA1, HLA-DQB1, HLA-DRB1, PAH, PTX3, RAN, TOP2A
